positive regulation of endosome to plasma membrane protein transport
Caenorhabditis elegans, Gene Ontology annotations

Any process that activates or increases the frequency, rate or extent of endosome to plasma membrane protein transport.

Identifier: GO:1905751
Synonyms: up regulation of endosome to plasma membrane protein transport; up-regulation of endosome to plasma membrane protein transport; upregulation of endosome to plasma membrane protein transport
Parent terms: is a positive regulation of intracellular protein transport; is a positive regulation of protein localization to plasma membrane; is a regulation of endosome to plasma membrane protein transport; is a positive regulation of endocytic recycling
Regulates: positively regulates endosome to plasma membrane protein transport
Aspect: biological process
Evidence codes: IMP mutant phenotype

Genes annotated directly (2):
- arf-6 (ADP-ribosylation factor 6): involved in, IMP PMID:22869721
- cnt-1 (ANK_REP_REGION domain-containing protein;Arf-GAP with coiled-coil, ANK repeat and PH domain-containing protein 2;Truncated cnt-1): involved in, IMP PMID:22869721
